microRNA set: AGGGAAC
Species: Gallus gallus
Database: miEAA, miRBase Seed family mature

microRNAs (1):
- gga-miR-12233-5p
